# phosphatidylinositol 3-kinase complex, class III, type II

Organism: Gallus gallus
Source: Gene Ontology annotations
Aspect: cellular component
Evidence codes: IBA biological aspect of ancestor

A class III phosphatidylinositol 3-kinase complex that is involved in vacuolar protein sorting (VPS) via endosomes. In budding yeast, this complex consists of Vps30p, Vps34p, Vps38 and Vps15p.

Genes annotated directly (3):
- BECN1 (beclin 1): part of, IBA
- PIK3R4 (phosphoinositide-3-kinase regulatory subunit 4): part of, IBA
- UVRAG (UV radiation resistance associated): part of, IBA

Identifier: GO:0034272
Parent terms: is a phosphatidylinositol 3-kinase complex, class III
